Transcription factor: ZNF131 (zinc finger and BTB domain containing 35)
Species: Homo sapiens
Database: ChEA3 tissue library, retina
Content: genes co-expressed with the factor in samples of this tissue

Co-expressed genes (299):
OTULIN, ADGB, PAXIP1, ZNF7, ACP7, TBC1D8, STAG3L3, FGD6, SPDYE2, ASCC1, NSUN4, ICE1, CPLANE1, BMS1P22, GUSBP1, CASP8, ORC2, CGAS, NUGGC, RP11-252A24.2, FAM231D, SLC37A3, RP11-381O7.3, AL354822.1, VHL,
SRGAP1, RP11-465B22.3, ZNF621, MRPS5, SMYD4, PPHLN1, NOL9, MOCOS, KCTD9P5, STAG3L2, LAT2, ZNF716, JRK, C5orf22, NPIPB4, GOLGA2P5, SPDYE1, TMEM40, MCOLN3, ZNF623, AGO3, HCAR1, AP000347.2, ACTL11P, COA7,
WDR70, TLR2, SIGLEC15, DHODH, ABCC3, ZNF674, BLACE, PM20D1, GPSM2, ZNF121, IL12RB2, GAPDHP39, NR6A1, DUXAP9, UBE3D, KNOP1, RP11-308D16.2, RHEX, PDZK1P1, WDR55, HTR1DP1, CD160, TEX10, CSMD3, POU5F1,
INTS4, NBPF1, EREG, SFTPA1, CEP72, RESF1, HOXC9, ASZ1, POU5F1P5, NUP155, APOBEC3D, OTULINL, APOBEC3G, RBM28, DFFA, MTERF1, QTRT2, COA1, ANAPC1, PFN1P2, SFTPA2, EXOSC2, RP11-479F13.1, SOD2, RP11-495P10.10,
ULBP1, RP11-124L9.2, DOCK4, SMG1P4, PAX9, SYT12, WT1, PDHA1P1, GTF2IP13, CRLF3, SLC5A4, ZNF26, NEU3, PGAM1P11, RAD51B, IL6R, S100PBP, RP11-686G8.1, AC016549.1, CDK12, MRE11, NFKBIA, TFAP4, ZCCHC8, DENND3,
SENP1, CA1, MTBP, HOXD9, TOR1AIP2, CCNJP2, SFMBT1, AUNIP, CCNB3P1, RP11-274J7.3, ERBB3, CARINH, NSUN2, TSEN2, NDUFA3P2, CXCL2, MTRR, SNX18P3, SLC22A20P, CMC2, RP11-453N18.1, AL356585.1, AL356585.2, NPR1, SLFNL1,
HOXA9, ESR2, SPIRE2, IL27RA, GNL2, HSPBAP1, TTF2, PHACTR4, RAD54L2, VWDE, MARK2P8, AC009967.3, ATP5PDP4, SLFN13, USP15, AC003080.4, SMG1P1, POC1B, RNF213, ANKMY1, NBPF3, OFD1P17, CFL1P1, CHORDC1, LIPC,
FGFR4, RP11-451F14.1, RP11-176H8.1, MRPS6P2, FIGNL1, SPDYE16, TAF8, C2CD3, AC007326.1, WDR41, TIGD1, AC000367.1, RP11-43D4.2, ZNF717, FCHSD1, SMIM12, WDR3, EIF3FP1, SLCO2B1, GCNT7, HINFP, ZNHIT6, AMZ1, CH17-472G23.2, ADAP2,
ACSBG1, RP11-420A21.1, ATP6V0E1P1, POLR2J2, LEAP2, MKLN1, GON4L, TARS1, PSORS1C2, SYT15, TNFSF15, POU5F2, CYP2F1, C4orf17, ZNF740, MYO19, RAB42, RP11-546B8.6, NNT, RPL36AP33, FER, PZP2P, CTD-2522E6.4, RP11-646I6.3, PDCD6,
RP11-332O19.2, SNIP1, CFAP20DC, ZNF37BP, ZFP69B, PHB1P19, GTF2IP20, AC063976.7, NFAT5, NUP43, ZNF114, SFI1, MACROD2, CTD-2165H16.3, TBC1D31, ADAT1, SLC22A25, XRCC2, MTCO1P55, RP11-624D20.1, SALL4, CTD-2372A4.1, PRDM15, PTGES3L, B3GALNT2,
FKBP6, ESYT3, CCDC150, HNRNPA1P68, WDR12, AL353662.1, NDUFA9P1, POLR3DP1, GGNBP1, CYSLTR2, PSORS1C1, BOLL, CD6, ARF1P2, AGO2, PARP8, RP1-224A6.8, POLE, DEPTOR, CENPL, APOL6, SRD5A1, LTO1, USP24, FANCD2,
HIBCH, H4C15, STAG3L5P, ZNF169, ZBP1, MDN1, POLR2J3, SRGAP2C, KNOP1P2, MCM8, PLEK2, C15orf40, LA16C-431H6.6, CCDC83, FABP2, MED17, RP11-705C15.2, CTPS1, ARRB1, RP11-627D16.2, PSMA2P1, CXorf38, PLG, PHAF1
